# DNA replication preinitiation complex assembly

Organism: Caenorhabditis elegans
Source: Gene Ontology annotations
Aspect: biological process
Evidence codes: IEA electronic annotation

The aggregation, arrangement and bonding together of a set of components to form the DNA replication preinitiation complex, a protein-DNA complex that is assembled at DNA replication origins as part of initiation of DNA replication. The complex consists of proteins that initiate the DNA binding, melt the helix and enable helicase activity.

Genes annotated directly (1):
- cdt-1 (CDT1 Geminin-binding domain-containing protein): involved in, IEA

Further genes annotated to more specific terms (1):
- evl-18 (Cell division control protein 45 homolog)

Identifier: GO:0071163
Synonyms: DNA replication preinitiation complex formation; pre-IC complex assembly
Parent terms: is a cell cycle process; is a protein-DNA complex assembly; part of nuclear DNA replication
Child terms with annotated genes: mitotic DNA replication preinitiation complex assembly (1)
